# ribonucleoside-diphosphate reductase activity, thioredoxin disulfide as acceptor

Organism: Caenorhabditis elegans
Source: Gene Ontology annotations
Aspect: molecular function
Evidence codes: IBA biological aspect of ancestor; IEA electronic annotation; ISS sequence or structural similarity

Catalysis of the reaction: 2'-deoxyribonucleoside diphosphate + thioredoxin disulfide + H2O = ribonucleoside diphosphate + thioredoxin. Thioredoxin disulfide is the oxidized form of thioredoxin.

Genes annotated directly (3):
- F54H12.2 (uncharacterized protein): enables, IBA
- rnr-1 (Ribonucleoside-diphosphate reductase large subunit): enables, IEA; ISS; IBA
- rnr-2 (Ribonucleoside-diphosphate reductase small chain): enables, IEA; IBA

Identifier: GO:0004748
Parent terms: is a ribonucleoside-diphosphate reductase activity
